# RERF-GC-1B

Organism: Homo sapiens
Source: Enrichr library DepMap CRISPR GeneDependency CellLines 2023
Set type: genes whose CRISPR knockout reduces the fitness of a cancer cell line
Resource: https://depmap.org/

Genes (501):
ABCA4, ABCB1, ABHD11, ABHD15, ACACA, ACSL5, ACTR1B, ADA, ADAM11, ADRM1, AGAP2, AGL, AGPAT1, ALDH9A1, ALDOC, ALOX5, AMY2A, ANP32E, AP1G1, APC, APC2, ARF6, ARHGAP21, ARID2, ARID5B,
ARMC10, ARPC2, ASB6, ASCC3, ASCL2, ASF1A, ASTL, ATAD5, ATF2, ATOSA, ATP13A1, ATP23, ATP5ME, ATP5MG, ATP5PF, ATP5PO, ATXN2, ATXN7L3, BAMBI, BARD1, BAZ1A, BCAR1, BGLAP, BIRC2, BIRC6,
BMPR1A, BOD1L1, BRCA2, BRD2, BTAF1, C10orf67, C1orf162, C1orf56, C1QBP, C2orf68, CA5A, CABCOCO1, CADM4, CARM1, CBLL1, CCDC6, CCDC93, CCNE1, CD151, CD2, CDC25A, CEACAM6, CENPF, CEP85, CEPT1,
CERS1, CFAP57, CHD6, CHI3L2, CHTF8, CIART, CILP2, CIRSR, CIT, CITED4, CKAP2, CLCC1, CLINT1, CLPB, CNOT9, COQ2, COX10, COX18, COX4I1, COX4I2, COX5B, CRACDL, CRAMP1, CSDE1, CSK,
CTDNEP1, CYB561D1, CYFIP1, DCP2, DDA1, DDN, DDX17, DENND2D, DIAPH3, DROSHA, DUXA, EDC4, EEF1A1, EFNA3, EGR2, EHMT2, EIF1AY, EIF4EBP2, EIF4H, EIF5B, ELK1, ELMOD3, EMC4, EMX2, ENKUR,
ENSA, EP300, EPOP, EPS8L3, EXOC2, EXOC8, EXTL2, EXTL3, FAM25A, FANCM, FARS2, FBXO11, FCGR1A, FGFR2, FUT4, GATAD2A, GCN1, GDF1, GFM1, GGCX, GGNBP2, GJA3, GMNN, GON4L, GPAM,
GPAT2, GPR26, GRHL2, GRK2, GSTM3, GTSF1L, H1-2, H2AC8, H4C7, HAPLN2, HAPLN4, HAPSTR1, HAX1, HDGFL2, HEATR5B, HECTD1, HENMT1, HEXIM1, HJV, HK2, HMCN1, HOXA9, HOXB5, HSD3B1, ICE2,
IFNW1, IFT52, IGF1R, IGLON5, IGSF3, IL12RB1, ILK, IMMT, IMPDH2, INHBE, INPP4A, INTS10, INTS4, IPPK, ITGA3, ITGAV, ITGB1, JMJD6, KATNB1, KBTBD2, KCNA2, KCND3, KCNJ9, KDM5B, KDM8,
KIAA1217, KIF22, KIR2DL1, KLF16, KLF5, KLHL22, KPNA6, KRT8, KRTAP21-1, L3MBTL1, LAGE3, LCE1F, LCE2C, LIMD2, LMNA, LMNB1, LMO4, LMOD1, LPCAT3, LRP6, LRRC71, MAEA, MAST2, MBLAC1, MBTD1,
MCIDAS, MDM2, MED7, MEF2B, MESD, METTL17, MGA, MIB1, MICOS10, MLXIPL, MORC2, MPRIP, MPV17L2, MRE11, MRPL15, MRPL16, MRPL17, MRPL19, MRPL23, MRPL24, MRPL30, MRPL40, MRPL44, MRPL46, MRPL50,
MRPS15, MRPS18B, MRPS2, MRPS25, MRPS26, MRPS27, MRPS30, MRPS31, MRPS35, MTIF2, MYBL2, MYBPHL, MYG1, MYO15A, MYO1G, MYO1H, MYRF, NACA2, NAMPT, NCAN, NCKAP1, NCKAP5L, NCOA6, NDE1, NDUFA13,
NDUFA2, NDUFA6, NDUFA8, NDUFB1, NDUFB4, NDUFB8, NDUFS1, NDUFS2, NDUFS7, NDUFV1, NECTIN4, NFATC2IP, NFKBIE, NFYA, NMI, NOSIP, NPM1, NUDT16L1, NUP35, NUP58, NXT1, OLFML3, OTUD1, OTUD5, OVGP1,
PABIR1, PAN3, PARL, PARP11, PBX4, PC, PCM1, PDSS1, PDZD4, PGGHG, PHF12, PHF20, PIK3CA, PKN2, PLEC, POGZ, POLQ, PPP6R3, PREPL, PRG4, PRRC2A, PRUNE1, PSPC1, PSRC1, PTCD1,
PTK2, PXN, PYM1, RAB11A, RAB1A, RAB5IF, RAB7A, RALGAPB, RANBP1, RANBP9, RAPGEF1, RARS2, RBL1, RBM10, RBM18, RBM33, RBP3, RCC1L, REEP3, REST, REXO1, RFXANK, RHOC, RILP, RIPK3,
RMND5A, RNASEK, RND1, RNF123, RNF168, RNF212B, RPL13A, RPL15, RPL21, RPL23A, RPL35A, RPL36A, RPL6, RPL7L1, RPS10, RPS2, RPSA, RRN3, RSAD1, RSU1, RTKN2, SACK1C, SANBR, SAP130, SCAF1,
SCAF11, SCAF4, SCAND1, SCARF1, SCNM1, SCYL1, SCYL3, SETD2, SETDB1, SGPP1, SLC16A4, SLC25A28, SLC25A41, SLC25A46, SLC30A7, SLC35D2, SLC38A2, SLC4A5, SLC4A7, SLC6A17, SLC6A8, SLIRP, SMARCA4, SMG1, SMURF1,
SNRNP48, SNRPD3, SNX17, SOCS5, SOWAHC, SP2, SPECC1L, SPRR1B, SRC, SRCIN1, SRRM2, STK3, STK4, STRIP1, STX4, STXBP3, STXBP5L, SUGP2, SUMO2, TADA2A, TAF11, TAF13, TAF3, TAFAZZIN, TAS2R46,
TBC1D10A, TBC1D10B, TBC1D10C, TBC1D8, TBX1, TECTB, TEFM, TEKT4, TEPSIN, THRAP3, TIGD3, TLN1, TM6SF2, TMEM11, TMEM127, TMEM161A, TMEM185B, TNS3, TOX4, TPRKB, TRAF2, TRAF3, TRIR, TSGA10, TSPAN31,
TSSK6, TTC19, TUFM, TWF1, TXNRD1, UBA6, UBC, UBE2H, UBE2J2, UBE2K, UBE2S, UBE2Z, UBR2, UBR5, UFC1, UQCRQ, USE1, USP1, USP18, VCL, VPS4A, VPS54, VSTM2L, VTI1A, WARS2,
WDR11, WDR26, WDR36, WDR48, WDR70, WFDC12, WFDC5, YAP1, YEATS2, YJEFN3, YME1L1, YPEL1, YWHAZ, ZBTB39, ZDHHC5, ZDHHC6, ZDHHC8, ZFC3H1, ZFP36L2, ZHX3, ZNF365, ZNF689, ZNF814, ZNRD2, ZSCAN20,
ZZZ3
